Gene list: defense response to fungus (GO:0050832)
Species: Caenorhabditis elegans
Database: WormEnrichr library GO Biological Process AutoRIF Predicted zscore
Set type: genes predicted for the term from their co-expression with genes already linked to it

Genes (200):
slo-2, soc-2, unc-103, lev-10, egl-15, K11D9.3, ace-2, unc-9, tmc-1, tni-4, mfsc-1, nep-21, nep-26, lin-14, klp-4, bam-2, sem-4, hda-4, pitp-1, crim-1, Y34B4A.4, kvs-5, nhr-3, xbx-5, cgt-1,
jun-1, C44H9.5, F22E12.1, zyx-1, acs-17, T28H11.8, ZC190.4, hif-1, F35B12.9, K05F1.6, ceh-18, ampd-1, dmsr-1, ZK470.2, egl-19, nrfl-1, kin-29, pxl-1, feh-1, srr-4, F41C3.2, kin-2, F32B5.7, abts-3, ifp-1,
camt-1, plc-1, hir-1, unk-1, fbxl-4, wdr-62, F54D1.6, ifbp-1, clip-1, clec-72, aat-5, fbl-1, ifd-1, tps-1, T23F2.2, F21D12.3, F47G3.1, tpa-1, egl-44, C30F12.5, lec-3, spv-1, K02A6.3, lin-2, R07E3.1,
nfki-1, cpz-2, lpr-2, exc-5, pef-1, vhp-1, tax-6, T01E8.1, mrp-2, unc-43, sma-9, tub-2, trak-1, madf-9, F09B12.3, F14B8.5, tep-1, ncx-2, pcp-1, olrn-1, twk-8, nhr-45, T13H5.1, mbl-1, seb-3,
T12A7.2, gpcp-1, nhr-120, ncs-2, rpy-1, Y54G2A.11, nlg-1, vha-20, lfe-2, unc-14, pat-12, mgl-2, oac-46, pgp-10, shl-1, ras-1, unc-53, T21B6.3, bar-1, deb-1, unc-36, ncr-1, lim-9, saeg-1, nhr-14,
unc-82, lgc-50, K03A11.5, F28C1.3, C14A4.12, gap-1, srlf-32, ZC455.1, gbb-1, kcc-2, F46G10.2, Y15E3A.4, gpa-12, gfrl-1, dyc-1, K09A9.6, hlh-11, ptp-1, cpna-1, mca-2, itx-1, ifb-2, ptr-8, kgb-1, unc-49,
gei-1, eps-8, ptl-1, nep-11, nhr-1, ifo-1, syx-2, let-756, nrx-1, vha-5, M04C3.1, lin-18, snf-3, C26D10.6, mrp-1, inx-1, pes-7, mef-2, frm-3, exc-7, nkb-3, egl-8, Y43E12A.2, kin-36, catp-1,
atgp-1, sma-5, tat-2, jph-1, unc-7, pdfr-1, nhr-5, dlk-1, F49E2.2, igeg-1, egl-10, nas-31, pde-4, nep-2, acy-3, nkb-1, unc-13, hlh-30, gpa-17, tom-1, rskn-2, mlt-7, tmem-24, ccch-1, cest-26
